# lung vasculature development

Organism: Canis lupus familiaris
Source: Gene Ontology annotations
Aspect: biological process
Evidence codes: IEA electronic annotation; ISS sequence or structural similarity

The biological process whose specific outcome is the progression of a lung vasculature from an initial condition to its mature state. This process begins with the formation of the lung vasculature and ends with the mature structure. The lung vasculature is composed of the tubule structures that carry blood or lymph in the lungs.

Genes annotated directly (1):
- WFDC2 (WAP four-disulfide core domain 2): involved in, ISS

Genes annotated directly: involved in, IEA (5):
BMP4 BMPR2 ERRFI1 FOXF1 STRA6

Identifier: GO:0060426
Synonyms: pulmonary vasculature development
Parent terms: is a vasculature development; part of lung development
